Organism: Homo sapiens
Source: Harmonizome dataset GO Biological Process Annotations 2025
Set type: biological process
Association: gene-biological process associations from curated gene annotations
Measurement: association by literature curation

Genes (9):
- COL2A1 (collagen type II alpha 1 chain)
- HOXA11 (homeobox A11)
- HOXC11 (homeobox C11)
- HOXD11 (homeobox D11)
- NOG (noggin)
- OSR1 (odd-skipped related transcription factor 1)
- OSR2 (odd-skipped related transciption factor 2)
- SLC2A10 (solute carrier family 2 member 10)
- WNT9A (Wnt family member 9A)

Set: embryonic skeletal joint development
The process, occurring during the embryonic phase, whose specific outcome is the progression of the skeletal joints over time, from formation to mature structure. (Gene Ontology, GO_0072498)
Link: http://amigo.geneontology.org/amigo/term/GO:0072498
